microRNA set: xenobiotic export from cell (GO:0046618)
Species: Homo sapiens
Database: miEAA, GO Annotations indirect mature

microRNAs (22):
hsa-miR-1266-3p, hsa-miR-138-2-3p, hsa-miR-1538, hsa-miR-20a-5p, hsa-miR-3074-5p, hsa-miR-335-5p, hsa-miR-33a-5p, hsa-miR-409-5p, hsa-miR-4307, hsa-miR-4433a-3p, hsa-miR-4433b-3p, hsa-miR-449b-3p, hsa-miR-4700-3p, hsa-miR-4745-3p, hsa-miR-490-3p, hsa-miR-6504-3p, hsa-miR-6720-3p, hsa-miR-6807-5p, hsa-miR-7151-3p, hsa-miR-7152-5p, hsa-miR-92a-3p, hsa-miR-92b-3p
